# ZNF212 (zinc finger protein 212)

Organism: Homo sapiens
Source: ChEA3 tissue library, fibroblast
Content: genes co-expressed with the factor in samples of this tissue

Co-expressed genes (300):
PAXIP1, MIEF2, RPS16, CEP76, GMEB1, RAB6C, RP11-346C16.4, RASSF9, RNPS1, PAICSP1, SNRPB, FAM135A, PNLIPP1, ACTA1, TMEM168, KCNN1, HCFC1R1, AURKB, QTRT2, LSM7, SLC44A4, CXXC5, TLR1, FOXH1, AC005008.3,
MAP2K7, VN1R20P, HTR5A, AC079753.4, RP11-16F15.4, HCRTR2, AGO4, FAM197Y7, ZNF177, FAM197Y3, BEND2, ACTG1P23, SNRPA, TRAP1, SCML2P2, FN3KRP, THOC3, EIF4A3, GRM1, TEAD4, VEGFD, WNK2, PIDD1, RPL26P19, IPO4,
HMGB2, RP11-797H7.6, CENPV, LA16C-13E4.3, NRM, IGHVIII-44, SNAPC4, RUVBL1, PPP1CA, CKS1B, GPT2, CH17-184J24.1, MCM7, SMARCC1, CACNG6, TEPSIN, DNAJA3, RPS15, KIF22, RPL30, DCAF15, PCDHB9, CDC34, IQANK1, LIG1,
PUDP, PLK1, RP11-147I3.1, TFEB, SRSF2, ILF2, B4GAT1, SGTA, CDCA5, TADA2B, REEP4, EEF1G, BANF1, RP11-423H2.1, ORC1, DPYS, CDH26, NUDT16L1, HDAC1, SAFB, ZNF584, BUB1B, RP11-849F2.10, FEN1, TTLL4,
SMARCB1, NCR1, MPND, NASP, DDX39A, OR1N2, SLC16A9, AC012493.1, CDC7, ARFGEF3, MYBL2, ILF3, LSM2, SF3A2, OR7E117P, RP11-275F13.3, OR7E128P, RPS15AP7, SLC25A39, C1QBP, VSNL1, EID2B, MCM3, SUV39H1, ERCC6L,
PPP4C, PRMT1, HOOK1, BCL2L12, TEDC2, PRR27, BNIP3P27, RPL29P33, APEX1, MTND3P25, NOC2L, CCT3, RBBP7, UBE2O, EIF5A, KLC4, SRSF9, PPM1G, STRADA, MRPL4, RRP7BP, ST13P14, PARP2, CDH3, HNRNPA1,
RPS2, RP11-777J24.1, FBL, NCAPH, HROB, CEP85, DHX40P1, RP11-586D5.3, EXO1, PHGDH, NCAPH2, TIPIN, CPVL, MRPS34, IL2RG, CKMT1B, DYNC2I2, YRDCP2, ECSIT, NUP62CL, HMGN1, PELP1, MRPL12, TUBB4B, PRCC,
MAD2L2, PRMT5, PTTG1, RPL8, KIAA1671, RP4-657E11.10, HMGB3P20, TUBGCP6, RPL30P15, AC003989.4, SRRT, NDC1, SLBP, WBP11, TICRR, RNF26, CKMT1A, MRPS31P2, AC098614.1, ULK3, MRPL37, ZNF385A, RFC4, STIP1, FOXE3,
RNASEH2A, KHDRBS1, AHCY, GINS1, BLM, GPR27, NME4, DRC12, ST7L, SLC25A15, INPP5J, RUVBL2, UBE2T, PSRC1, MRPS26, FRG2KP, PDCD2L, POLD1, TACC3, CALN1, TPST2, HNRNPM, PPFIA3, FANCA, SLC25A33,
USP39, AMD1P2, HSPA9, TRABD, HDHD5, MTCYBP19, TRMU, NUP107, MTND2P12, TRAIP, CDC25A, PARP1, HIGD1AP13, SLC46A1, PRELID1, RECQL4, CYC1, RP11-1081K18.1, AOC2, EWSR1, BOD1, GID8, PCNA, NUP85, UNG,
NUP210, ETV4, ELAC2, TUBA1B, TCOF1, FOXD4, CCNJ, HIC2, CEP131, IGSF8, SLC5A6, SF3B4, DIPK1B, CHERP, CHTF18, TMEM109, HOXD13, ZXDC, PTBP1, CNDP1, LOC102724594, RAC3, CEP72, TIMELESS, SNRPA1,
CS, YRDCP1, SAPCD2P3, SMC1A, YDJC, TUBA5P, RP11-12A20.4, C1orf162, UCK2, CD69, AC068657.2, LYZ, PLCXD1, CTC-756D1.1, RHOT2, DDX11, PREP, ACTR3C, DHRS7, CLK2, ADAP2, NOL11, AGTPBP1, BCOR, LBR
